CAMK2G
Homo sapiens, Harmonizome dataset NURSA Protein-Protein Interactions

calcium/calmodulin-dependent protein kinase II gamma. The product of this gene is one of the four subunits of an enzyme which belongs to the serine/threonine protein kinase family, and to the Ca(2+)/calmodulin-dependent protein kinase subfamily. Calcium signaling is crucial for several aspects of plasticity at glutamatergic synapses. In mammalian cells the enzyme is composed of four different chains: alpha, beta, gamma, and delta. The product of this gene is a gamma chain. Many alternatively spliced transcripts encoding different isoforms have been described but the full-length nature of all the variants has not been determined.[provided by RefSeq, Mar 2011] (NCBI Entrez Gene Database, 818)

Link: http://www.ncbi.nlm.nih.gov/gene/818
Set type: interacting protein
Association: protein-protein associations by co-occurrence of proteins in complexes recovered using IP-MS
Measurement: protein complex by immuno-precipitation followed by mass spectrometry

Genes (2):
- CAMK2B (calcium/calmodulin dependent protein kinase II beta)
- CAMK2D (calcium/calmodulin dependent protein kinase II delta)
